Organism: Homo sapiens
Source: Human Phenotype Ontology gene annotations

Genes with this phenotype in their diseases (4):
- CYBA (cytochrome b-245 alpha chain): granulomatous disease, chronic, autosomal recessive, cytochrome b-negative (OMIM:233690)
- CYBB (cytochrome b-245 beta chain): granulomatous disease, chronic, X-linked (OMIM:306400)
- NCF1 (neutrophil cytosolic factor 1): granulomatous disease, chronic, autosomal recessive, cytochrome b-positive, type 1 (OMIM:233700)
- NCF2 (neutrophil cytosolic factor 2): granulomatous disease, chronic, autosomal recessive, cytochrome b-positive, type 2 (OMIM:233710)

Genes in whose patients this phenotype was looked for and not seen (1):
- SLC37A4 (solute carrier family 37 member 4): glycogen storage disease Ib (OMIM:232240, 0/1)

Phenotype: Absence of bactericidal oxidative respiratory burst in phagocytes
An absence of the phase of elevated metabolic activity, during which oxygen consumption increases, that occurs in neutrophils, monocytes, and macrophages shortly after phagocytosing material. An enhanced uptake of oxygen leads to the production, by an NADH dependent system, of hydrogen peroxide (H2O2), superoxide anions and hydroxyl radicals, which play a part in microbiocidal activity.
Identifier: HP:0002723
Parent terms: is a Abnormal phagocytosis
